# GO0031011 ino80 complex

Organism: Mus musculus
Source: miEAA, miRWalk GO mature

microRNAs (4):
- mmu-miR-17-5p
- mmu-miR-29a-3p
- mmu-miR-29b-3p
- mmu-miR-29c-3p
